# GBX2 (gastrulation brain homeobox 2)

Organism: Homo sapiens
Source: ChEA3 tissue library, ovary
Content: genes co-expressed with the factor in samples of this tissue

Co-expressed genes (300):
HES3 PMEL VAT1L GET1P1 CER1 ART5 TUBB2B WNT10B ZIC2 POU5F1 PRTG TUBB2A LIN28A SPSB4 OTX2 WNT8A VRTN RP11-640N20.9 C8orf58 RP11-241F15.9 LHX2 GHRH MAD2L2 COL2A1 RP11-486M3.3
RP11-29O6.2 FGFBP3 RP1-302G2.5 GIP SBK2 FSD1 PTGES3L-AARSD1 RAC3 MLN RP11-318G8.1 RP11-132A1.6 ZSCAN10 PGAM1 EDNRB TAC3 KPTN SLC25A3 HAUS4 XKR8 MMS19 RP11-168A11.4 RPLP0 PRPS1 MVD TAGLN3
HOXA1 ATP1B3 CDC34 WNT1 NT5C3B CTPS1 PAMR1 CATSPERZ C9orf40 HDAC3 ERCC2 ANKRD63 RPSA2 CDT1 RP11-83M16.4 CALM3 NPPC AC007325.4 TEX13B SH2D5 WRAP53 BDNF SMARCD1 SAE1 PDXP
SEPTIN10 MAP2K2 CORO1C HMSD TLCD3A SNAPC2 VAT1 POLR3G ULBP2 GLIPR1L1 LY6K SOX21 NKX6-1 MAPKAPK3 GLOD4 XPNPEP1 ENTR1 IGFBPL1 SACK1G NUP93 NETO2 ADISSP NFKBIL1 SNX18P8 GPR176
RANP1 TYMS DCUN1D5 CCT7 HBQ1 UBTD1 PDLIM7 CLYBL TMSB15A BCL2L12 DCTD FKBP1B PPME1 CTB-50L17.10 RP11-281J9.1 COQ2 LGALS1 MYL6B HMGA1 LL0XNC01-240C2.1 GINS2 YWHAH RNASEH1P2 FZD9 RPA1
MED28P1 MRPS9 TENT5B PPP2R5D AC108463.2 MRPS2 WDR5 PSG9 RAN CLPP GMNN NLE1 PPT2 RPL39P38 MTFP1 RP11-565J7.1 ZNF581 SNRPB GNGT2 AC008427.2 CDK4 TEAD4 TMEM52 TPM1 BAX
RP11-435I10.3 VARS1 C17orf100 NKX1-2 NCLN EIF3G AP2S1 PKMYT1 BAG2 SGTA IKBIP CEACAMP5 NR6A1 CHMP1A SLC52A2 PLAC8 BUB1 NT5C DAPK3 BEX1 SLC2A3 CST11 OVCA2 ZMYND19 PIN1
PITX3 PRDM13 FEZ2 SNRPN COCH COPS4 B4GAT1 DMRTA2 ACOT7 RFLNB MYO1C PFKP IL18 RPL27 ERLIN1 TIMM22 LIMA1 RPS3AP6 JPT2 RAB28P4 MED22 TRIM71 GLMN TEDC2 NUDC
RPL23AP10 MRPS24 AMELY ZNF602P TKT C10orf55 UCHL1 NPW NES MPG WDR46 SNRNP25 ANXA6 COTL1 TOR1B RP11-712C19.1 CDK2 GOLGA8VP CHCHD6 RP11-119H12.3 AVEN C1QBP EEF1A1 GLRX3 LIG1
TRAP1 EPDR1 PAQR4 EPO SMYD3 RP11-529K1.3 APEH PTTG1 SPINDOC PAXX PA2G4 RP11-533K9.3 DDX1 TTL WDR77 YKT6 CRY1 FXR2 ETHE1 SSRP1 UROS PRMT5 HMGB3P13 REEP2 TUBG1
NKX2-1 PGP CLIC4 REXO2 DNAJC25-GNG10 MUSTN1 TSR1 UBE2G1 EMC8 TMSB15B ANO10 ATP1B3P1 MRM3 PDE6D CNTNAP1 SLX9 MPRIP PRDX1 UNG RP4-669L17.8 DGCR6L HMGN2P15 NMNAT1P3 RGS20 PSME3
MPDU1 PFKFB4 RPL41P2 SHPK RUVBL2 H2BW1 GALR3 FGFR4 FUCA2 ADAM21 SLC16A1 SLC35D2 DPH3 P3H3 RMI2 AC090774.2 MLF2 METAP1 DAZAP1 CCDC86 RHOBTB3 SLC35G1 TMEM50A SLC26A6 RP11-573D15.1
